# peptidase activator activity

Organism: Mus musculus
Source: Gene Ontology annotations
Aspect: molecular function
Evidence codes: IBA biological aspect of ancestor; IDA direct assay; IEA electronic annotation; IMP mutant phenotype; ISA sequence alignment; ISO sequence orthology

Binds to and increases the activity of a peptidase.

Genes annotated directly (13):
- Acrbp (proacrosin binding protein): enables, ISA PMID:8144514
- App (amyloid beta precursor protein): enables, ISO
- Cav1 (caveolin 1, caveolae protein): enables, IMP (occurs in cardiac muscle cell; occurs in heart left ventricle; has input Mmp2) PMID:17349656
- Cflar (CASP8 and FADD-like apoptosis regulator): enables, IDA (has input Casp8) PMID:21368763
- Clpx (caseinolytic mitochondrial matrix peptidase chaperone subunit): enables, ISO
- Fbln1 (fibulin 1): enables, IDA (has input Adamts1) PMID:16061471; IEA
- Fn1 (fibronectin 1): enables, IDA (has input Adamts1) PMID:16061471
- Mmp25 (matrix metallopeptidase 25): enables, ISO
- Pcolce (procollagen C-endopeptidase enhancer protein): enables, IBA; IEA; ISO PMID:12393877
- Pcolce2 (procollagen C-endopeptidase enhancer 2): enables, IBA; IEA; ISO PMID:12393877
- Prss22 (serine protease 22): enables, IEA; ISO
- Psme4 (proteasome (prosome, macropain) activator subunit 4): enables, IDA PMID:23706739; IEA; IBA
- Svbp (small vasohibin binding protein): enables, IDA (has input Vash1) PMID:29146868; IDA (has input Vash2) PMID:29146868; IDA PMID:31363758; ISO

Further genes annotated to more specific terms (48):
Aph1a, Men1, Tifab, Ctsh, Elp2, Psme2, Bcl10, Tank, Apaf1, Casp8ap2, Aim2, Nlrc4, Nkx3-1, Sfrp2, Adrm1, Tnfrsf10b, Wdr48, Atp2a3, Timm50, Psmd14, Nlrp1a, Dmwd, Lgmn, Casp8, Tgfb1,
Ngf, Rack1, Nlrp3, Hspd1, Wdr20rt, Adrm1b, Bad, Psme1, Vsir, Wdr20, Psenen, Rock2, Malt1, Nlrp1b, Aph1c, Furin, Pycard, Ctsc, Psme3, Aph1b, Vcp, Nrdc, Ncstn

Identifier: GO:0016504
Parent terms: is a enzyme activator activity; is a peptidase regulator activity
Child terms with annotated genes: peptidase activator activity involved in apoptotic process (12); deubiquitinase activator activity (8); endopeptidase activator activity (29)
